GO term: sulfate transmembrane transporter activity
Species: Pseudomonas aeruginosa PAO1
Database: Gene Ontology annotations
Description: Enables the transfer of sulfate ions, SO4(2-), from one side of a membrane to the other.
Identifier: GO:0015116
Synonyms: sulphate transporter activity
Parent terms: is a sulfur compound transmembrane transporter activity
Child terms with annotated genes: secondary active sulfate transmembrane transporter activity (2); ABC-type sulfate transporter activity (4)
Aspect: molecular function
Evidence codes: IEA electronic annotation

Genes annotated directly (1):
- PA0846 (sulfate transporter CysZ): enables, IEA

Further genes annotated to more specific terms (5):
- cysA (sulfate.thiosulfate ABC transporter ATP-binding protein CysA)
- cysT (sulfate transporter CysT)
- cysW (sulfate transporter CysW)
- PA2563 (sulfate transporter)
- PA5376 (ABC transporter ATP-binding protein)
